Organism: Homo sapiens
Source: Harmonizome dataset GO Biological Process Annotations 2023
Set type: biological process
Association: gene-biological process associations from curated gene annotations
Measurement: association by literature curation

Genes (9):
COL4A2 COL4A6 DDR1 DDR2 GP6 ITGA11 ITGA2 JAK2 UBASH3B

Gene list: collagen-activated signaling pathway
A series of molecular signals initiated by collagen binding to a cell surface receptor, and ending with regulation of a downstream cellular process, e.g. transcription. (Gene Ontology, GO_0038065)
Link: http://amigo.geneontology.org/amigo/term/GO_0038065
